Organism: Homo sapiens
Source: Enrichr library Rummagene signatures
Set type: gene sets mined from supplementary tables of open-access papers
Resource: https://rummagene.com/

Labelled up (150):
ABHD4, ACAT1, ACP5, ADCY7, ALDH1A3, ALKBH2, APOE, ARF5, ARID5B, ARMH4, ARRDC2, ASB11, BTG1, C8G, CD44, CHRD, CLDN1, CLIC1, CLSTN3, CPPED1, CPXM1, CROT, CTSC, CTSF, CXCL16,
CYP27A1, DERL3, DLGAP4, DMGDH, DNASE2, DNTTIP1, ECI2, EDN1, EGR1, ELL3, ENC1, ESRP2, EVA1C, FCAMR, FGFR2, FGL1, FOLR2, FOLR3, GALNT6, GSTP1, GTPBP2, HEPACAM2, HMGB2, HMOX1, HR,
HSD17B11, HSPB2, HSPB8, HTATIP2, IFI30, IFI44, IFI44L, IGF2, IGFBP2, IGLL1, IGLL5, IL17RE, ITGA3, ITM2C, JUP, KCNB1, KIF21B, KRT17, KRT18, KRT19, KRT8, LAD1, LGALS1, LGALS3, LONP1,
LONP2, LOXL4, LRRC2, LRRC8E, LRRN2, LTF, LY6E, LYRM4, MALL, METRNL, MGLL, MIA, MICAL1, MTHFD1L, MYH14, NOP53, NRGN, OCIAD2, OSBPL5, OXSM, P2RX4, PAM, PANX2, PKIB, PLCD3,
PLTP, PLXDC2, POLR1G, PPP1R13L, PPP1R26, PRPF40B, PRSS23, PTPRU, RAB17, RAB32, RAB7B, REX1BD, RGS2, RORC, SAT1, SCGB2A1, SCGB2A2, SDC4, SEMA4C, SERPINA1, SERPINA5, SESN2, SHB, SLC16A11, SLC37A3,
SLC8B1, SLITRK2, SMPD2, SMTNL2, SPHK1, SRGAP1, STMN1, SYNC, SYTL1, TANGO2, TBC1D1, TCEA2, TFAP4, TMEM220, TNFAIP8, TRAF3IP2, TTR, TXNIP, WLS, WSB1, XAF1, ZMYND15, ZNF385A, ZNF397, ZNF428

Gene set: PMC4748538-12864 2016 2423 MOESM5 ESM.xlsx-Add Fille 5D Comp Up-Reg genes-Unnamed 5
Study: PMC4748538
